multimeric ribonuclease P complex (GO:0030681)
Drosophila melanogaster, FlyEnrichr library GO Cellular Component 2018

Set type: genes annotated to a Gene Ontology cellular component

Genes (9):
Pop1, Pop4, Pop5, Rpp14a, Rpp14b, Rpp20, Rpp21, Rpp25, Rpp30
